Gene set: negative regulation of BMP signaling pathway (GO:0030514)
Species: Drosophila melanogaster
Database: FlyEnrichr library GO Biological Process GeneRIF
Set type: genes linked to the term through PubMed papers that mention both

Genes (21):
- Ubx (Ultrabithorax)
- wit (wishful thinking)
- brk (brinker)
- Mad (Mothers against dpp)
- fuss (fussel)
- zld (zelda)
- sog (short gastrulation)
- CG3632 (uncharacterized protein)
- Dad (Daughters against dpp)
- scw (screw)
- eIF4A (eukaryotic translation initiation factor 4A)
- tsg (twisted gastrulation)
- hiw (highwire)
- nkd (naked cuticle)
- Irk2 (Inwardly rectifying potassium channel 2)
- zen (zerknullt)
- BEAF-32 (Boundary element-associated factor of 32kD)
- daw (dawdle)
- tld (tolloid)
- wg (wingless)
- dpp (decapentaplegic)
